# PMC7377858 F6

Organism: Homo sapiens
Source: Enrichr library PFOCR Pathways 2023
Set type: genes read from a pathway figure of a published paper
Resource: https://pfocr.wikipathways.org/

Genes (9):
- RERG (RAS like estrogen regulated growth inhibitor)
- GMPS (guanosine monophosphate synthase)
- GRP (gastrin releasing peptide)
- CILK1 (ciliogenesis associated kinase 1)
- SPOPL (speckle type BTB/POZ protein like)
- APC (APC regulator of Wnt signaling pathway)
- CORT (cortistatin)
- TOPORS (TOP1 binding arginine/serine rich protein, E3 ubiquitin ligase)
- FIGN (fidgetin, microtubule severing factor)

Study: PMC7377858
